Disease: cervix uteri carcinoma in situ
Species: Xenopus laevis
Database: Alliance of Genome Resources disease annotations
Description: An uterus carcinoma in situ that is located in the uterine cervix.
Identifier: DOID:8991
Synonyms: carcinoma in situ of cervix; carcinoma in situ of uterine cervix; carcinoma of cervix stage 0; cervical intraepithelial neoplasia; Cervical Intraepithelial Neoplasia, Grade III; cervical intraepithelial neoplasia grade III with severe dysplasia
Parent terms: is a Uterine Cervical Neoplasms; is a uterus carcinoma in situ
Evidence codes: IEA electronic annotation

Associated genes (66):
- tp73.S (tumor protein p73 S homeolog): marker via orthology, IEA based on TP73 (Hsa)
- tert.L (telomerase reverse transcriptase L homeolog): marker via orthology, IEA based on TERT (Hsa)
- cdh1.L (cadherin 1, type 1 L homeolog): implicated via orthology, IEA based on CDH1 (Hsa)
- bcl2.L (B-cell CLL/lymphoma 2 L homeolog): marker via orthology, IEA based on BCL2 (Hsa)
- hdac6.L (histone deacetylase 6 L homeolog): marker via orthology, IEA based on HDAC6 (Hsa)
- top2a.L (DNA topoisomerase II alpha L homeolog): marker via orthology, IEA based on TOP2A (Hsa)
- ccng1.S (cyclin G1 S homeolog): marker via orthology, IEA based on CCNG1 (Hsa)
- adam9.L (ADAM metallopeptidase domain 9 L homeolog): marker via orthology, IEA based on ADAM9 (Hsa)
- ccnd1.L (cyclin D1 L homeolog): marker via orthology, IEA based on CCND1 (Hsa)
- ccnd1.S (cyclin D1 S homeolog): marker via orthology, IEA based on CCND1 (Hsa)
- ptgs2.L (prostaglandin-endoperoxide synthase 2 L homeolog): marker via orthology, IEA based on PTGS2 (Hsa)
- ctnna1.L (catenin alpha 1 L homeolog): marker via orthology, IEA based on CTNNA1 (Hsa)
- bcl2.S (B-cell CLL/lymphoma 2 S homeolog): marker via orthology, IEA based on BCL2 (Hsa)
- hdac2.S (histone deacetylase 2 S homeolog): marker via orthology, IEA based on HDAC2 (Hsa)
- pdcd1.L (programmed cell death 1 L homeolog): marker via orthology, IEA based on PDCD1 (Hsa)
- vegfa.L (vascular endothelial growth factor A L homeolog): marker via orthology, IEA based on VEGFA (Hsa)
- skp2.L (S-phase kinase-associated protein 2, E3 ubiquitin protein ligase L homeolog): marker via orthology, IEA based on SKP2 (Hsa)
- tp73.L (tumor protein p73 L homeolog): marker via orthology, IEA based on TP73 (Hsa)
- tp63.L (tumor protein p63 L homeolog): marker via orthology, IEA based on TP63 (Hsa)
- xiap.L (X-linked inhibitor of apoptosis L homeolog): marker via orthology, IEA based on XIAP (Hsa)
- tlr9.L (toll like receptor 9 L homeolog): marker via orthology, IEA based on TLR9 (Hsa)
- cdkn2b.L (cyclin-dependent kinase inhibitor 2B L homeolog): marker via orthology, IEA based on CDKN2B (Hsa)
- mmp2.S (matrix metallopeptidase 2 S homeolog): marker via orthology, IEA based on MMP2 (Hsa)
- xiap.S (X-linked inhibitor of apoptosis S homeolog): marker via orthology, IEA based on XIAP (Hsa)
- cdk4.S (cyclin-dependent kinase 4 S homeolog): marker via orthology, IEA based on CDK4 (Hsa)
- adam9.S (ADAM metallopeptidase domain 9 S homeolog): marker via orthology, IEA based on ADAM9 (Hsa)
- msh2.L (mutS homolog 2 L homeolog): marker via orthology, IEA based on MSH2 (Hsa)
- rb1.S (retinoblastoma 1 S homeolog): marker via orthology, IEA based on RB1 (Hsa)
- pdcd1.S (programmed cell death 1 S homeolog): marker via orthology, IEA based on PDCD1 (Hsa)
- ccne1.S (cyclin E1 S homeolog): marker via orthology, IEA based on CCNE1 (Hsa)
- hdac1.S (histone deacetylase 1 S homeolog): marker via orthology, IEA based on HDAC1 (Hsa)
- rela.S (RELA proto-oncogene, NF-kB subunit S homeolog): marker via orthology, IEA based on RELA (Hsa)
- mgp.L (matrix Gla protein L homeolog): marker via orthology, IEA based on MGP (Hsa)
- srsf1.L (serine/arginine-rich splicing factor 1 L homeolog): marker via orthology, IEA based on SRSF1 (Hsa)
- brca1.L (breast cancer 1 L homeolog): implicated via orthology, IEA based on BRCA1 (Hsa)
- ptgs2.S (prostaglandin-endoperoxide synthase 2S homeolog): marker via orthology, IEA based on PTGS2 (Hsa)
- phb1.S (prohibitin 1 S homeolog): marker via orthology, IEA based on PHB1 (Hsa)
- faslg.S (Fas ligand S homeolog): marker via orthology, IEA based on FASLG (Hsa)
- ccne1.L (cyclin E1 L homeolog): marker via orthology, IEA based on CCNE1 (Hsa)
- dlg1.S (discs, large homolog 1 S homeolog): marker via orthology, IEA based on DLG1 (Hsa)
- thrb.L (thyroid hormone receptor, beta L homeolog): implicated via orthology, IEA based on THRB (Hsa)
- thrb.S (thyroid hormone receptor, beta S homeolog): implicated via orthology, IEA based on THRB (Hsa)
- mlh1.S (mutL homolog 1 S homeolog): marker via orthology, IEA based on MLH1 (Hsa)
- phb1.L (prohibitin 1 L homeolog): marker via orthology, IEA based on PHB1 (Hsa)
- dlg1.L (discs, large homolog 1 L homeolog): marker via orthology, IEA based on DLG1 (Hsa)
- pten.S (phosphatase and tensin homolog S homeolog): marker via orthology, IEA based on PTEN (Hsa)
- stat3.L (signal transducer and activator of transcription 3 gene 1 L homeolog): marker via orthology, IEA based on STAT3 (Hsa)
- cdkn2b.S (cyclin-dependent kinase inhibitor 2B S homeolog): marker via orthology, IEA based on CDKN2B (Hsa)
- tp63.S (tumor protein p63 S homeolog): marker via orthology, IEA based on TP63 (Hsa)
- hdac1.L (histone deacetylase 1 L homeolog): marker via orthology, IEA based on HDAC1 (Hsa)
- cdkn1a.S (cyclin-dependent kinase inhibitor 1A S homeolog): marker via orthology, IEA based on CDKN1A (Hsa)
- faslg.L (Fas ligand L homeolog): marker via orthology, IEA based on FASLG (Hsa)
- rela.L (RELA proto-oncogene, NF-kB subunit L homeolog): marker via orthology, IEA based on RELA (Hsa)
- cdkn1a.L (cyclin-dependent kinase inhibitor 1A L homeolog): marker via orthology, IEA based on CDKN1A (Hsa)
- ccng1.L (cyclin G1 L homeolog): marker via orthology, IEA based on CCNG1 (Hsa)
- cadm1.S (cell adhesion molecule 1 S homeolog): marker via orthology, IEA based on CADM1 (Hsa)
- il1b.L (interleukin 1 beta L homeolog): implicated via orthology, IEA based on IL1B (Hsa)
- pten.L (phosphatase and tensin homolog L homeolog): marker via orthology, IEA based on PTEN (Hsa)
- hdac2.L (histone deacetylase 2 L homeolog): marker via orthology, IEA based on HDAC2 (Hsa)
- srsf1.S (serine/arginine-rich splicing factor 1 S homeolog): marker via orthology, IEA based on SRSF1 (Hsa)
- mgp.S (matrix Gla protein S homeolog): marker via orthology, IEA based on MGP (Hsa)
- ctnna1.S (catenin alpha 1 S homeolog): marker via orthology, IEA based on CTNNA1 (Hsa)
- vegfa.S (vascular endothelial growth factor A S homeolog): marker via orthology, IEA based on VEGFA (Hsa)
- cdh1.S (cadherin 1, type 1 S homeolog): implicated via orthology, IEA based on CDH1 (Hsa)
- cadm1.L (cell adhesion molecule 1 L homeolog): marker via orthology, IEA based on CADM1 (Hsa)
- il1b.S (interleukin 1 beta S homeolog): implicated via orthology, IEA based on IL1B (Hsa)
